Organism: Homo sapiens
Source: Harmonizome dataset GO Biological Process Annotations 2015
Set type: biological process

Genes (19):
FST, HPSE, CDH3, PER1, TGFB2, MSX2, TNF, CLOCK, SMAD4, NGFR, KRT17, GAL, TRPV3, BMAL1, SMO, FA2H, WNT10B, TRADD, NIPBL

Gene list: regulation of hair cycle
Any process that modulates the frequency, rate or extent of the cyclical phases of growth (anagen), regression (catagen), quiescence (telogen), and shedding (exogen) in the life of a hair. (Gene Ontology, GO_0042634)
Link: http://amigo.geneontology.org/amigo/term/GO:0042634
